Organism: Homo sapiens
Source: Harmonizome dataset GWASdb SNP-Disease Associations
Set type: disease
Association: gene-disease associations by manual GWAS curation
Measurement: genetic association by data aggregation from genome-wide association and other genetic association studies

Genes (76):
CASR, CSTA, MIX23, CYP24A1, FAM162A, DGKD, CARS1, GCKR, PARP9, KPNA1, WDR5B, WDR81, ARID1B, MIR22HG, CD109, C11orf40, SERPINF2, PYGB, RGS14, TUBA3C, OPCML, SYT6, SLCO3A1, SOX5, TRIM6,
PLXNA4, TTC27, RALA, USP13, OFCC1, RASSF6, RPH3AL, IRF6, NELL1, RNF152, FAM187B, ITGA11, SLC13A5, TMEM14A, BCKDHB, ZNF415, CPEB3, SGCZ, EGFLAM, TUBGCP3, UTP25, ZNF676, FAM13A, ADAM12, DSCAM,
KCNQ5, CNTN5, STAB2, DAPK1, KDSR, CSMD1, FLT1, NCK2, EPHX1, PAK5, ARHGAP10, COL23A1, COG5, DIRC3, PTPRB, GFRA2, KCNJ11, ZPR1, SPTBN1, MAST2, ABTB2, PTPN9, P3H2, ARHGEF3, TBX5,
CAMK1D

Set: calcium metabolism disease
Link: http://jjwanglab.org/gwasdb/gwasdb2/gwasdb2/go_trait/DOID:10575
